Organism: Danio rerio
Source: FishEnrichr library GO Biological Process 2018
Set type: genes annotated to a Gene Ontology biological process

Genes (14):
cpne1, cpne2, cpne3, cpne4a, cpne4b, cpne5a, cpne5b, cpne7, cpne8, cpne9, ghrh, pkd2, ppifb, slc25a24

Set: cellular response to calcium ion (GO:0071277)
